Gene list: PMC8987207-DataSheet 1.xls-TF Targets Fig 2A-P53 TFactS TP53
Species: Homo sapiens
Database: Enrichr library Rummagene transcription factors
Study: PMC8987207
Set type: gene sets mined from supplementary tables of open-access papers
Resource: https://rummagene.com/

Genes (95):
- ABCB1 (ATP binding cassette subfamily B member 1)
- ABCC1 (ATP binding cassette subfamily C member 1 (ABCC1 blood group))
- ABCC2 (ATP binding cassette subfamily C member 2)
- ABCC3 (ATP binding cassette subfamily C member 3)
- ABCC4 (ATP binding cassette subfamily C member 4 (PEL blood group))
- AFP (alpha fetoprotein)
- AIFM2 (AIF family member 2, ferroptosis suppressor)
- APAF1 (apoptotic peptidase activating factor 1)
- APCS (amyloid P component, serum)
- BAK1 (BCL2 antagonist/killer 1)
- BAX (BCL2 associated X, apoptosis regulator)
- BBC3 (BCL2 binding component 3)
- BCL2 (BCL2 apoptosis regulator)
- BCL3 (BCL3 transcription coactivator)
- BIRC5 (baculoviral IAP repeat containing 5)
- BRCA1 (BRCA1 DNA repair associated)
- CASP1 (caspase 1)
- CASP7 (caspase 7)
- CAV1 (caveolin 1)
- CCNA1 (cyclin A1)
- CCNG1 (cyclin G1)
- CDKN1A (cyclin dependent kinase inhibitor 1A)
- CHEK1 (checkpoint kinase 1)
- CTNNB1 (catenin beta 1)
- DDB2 (damage specific DNA binding protein 2)
- DKK1 (dickkopf Wnt signaling pathway inhibitor 1)
- DUSP1 (dual specificity phosphatase 1)
- EGFR (epidermal growth factor receptor)
- EI24 (EI24 autophagy associated transmembrane protein)
- ELF4 (E74 like ETS transcription factor 4)
- EPHA2 (EPH receptor A2)
- EZH2 (enhancer of zeste 2 polycomb repressive complex 2 subunit)
- FAS (Fas cell surface death receptor)
- FASN (fatty acid synthase)
- FDXR (ferredoxin reductase)
- GADD45A (growth arrest and DNA damage inducible alpha)
- GML (glycosylphosphatidylinositol anchored molecule like)
- GPD1 (glycerol-3-phosphate dehydrogenase 1)
- HIC1 (HIC ZBTB transcriptional repressor 1)
- HRAS (HRas proto-oncogene, GTPase)
- HSP90AB1 (heat shock protein 90 alpha family class B member 1)
- HSP90AB3P (heat shock protein 90 alpha family class B member 3, pseudogene)
- IGFBP3 (insulin like growth factor binding protein 3)
- INTS7 (integrator complex subunit 7)
- KLK1 (kallikrein 1)
- LITAF (lipopolysaccharide induced TNF factor)
- MAD1L1 (mitotic arrest deficient 1 like 1)
- MAP4 (microtubule associated protein 4)
- MDM2 (MDM2 proto-oncogene)
- MMP2 (matrix metallopeptidase 2)
- MUC2 (mucin 2, oligomeric mucus/gel-forming)
- NFATC4 (nuclear factor of activated T cells 4)
- NME1 (NME/NM23 nucleoside diphosphate kinase 1)
- NOS2 (nitric oxide synthase 2)
- NOTCH1 (notch receptor 1)
- PCNA (proliferating cell nuclear antigen)
- PEG3 (paternally expressed 3)
- PERP (p53 apoptosis effector related to PMP22)
- PHLDA3 (pleckstrin homology like domain family A member 3)
- PIDD1 (p53-induced death domain protein 1)
- PIK3CA (phosphatidylinositol-4,5-bisphosphate 3-kinase catalytic subunit alpha)
- PLK1 (polo like kinase 1)
- PMAIP1 (phorbol-12-myristate-13-acetate-induced protein 1)
- PML (PML nuclear body scaffold)
- POLD1 (DNA polymerase delta 1, catalytic subunit)
- PRKAB1 (protein kinase AMP-activated non-catalytic subunit beta 1)
- PRODH (proline dehydrogenase 1)
- PTEN (phosphatase and tensin homolog)
- PTPA (protein phosphatase 2 phosphatase activator)
- RAD51 (RAD51 recombinase)
- RB1 (RB transcriptional corepressor 1)
- RRM2B (ribonucleotide reductase regulatory TP53 inducible subunit M2B)
- S100B (S100 calcium binding protein B)
- SERPINB5 (serpin family B member 5)
- SESN1 (sestrin 1)
- SIVA1 (SIVA1 apoptosis inducing factor)
- SREBF1 (sterol regulatory element binding transcription factor 1)
- TBXAS1 (thromboxane A synthase 1)
- TCF4 (transcription factor 4)
- TERT (telomerase reverse transcriptase)
- TGFA (transforming growth factor alpha)
- TNFRSF10A (TNF receptor superfamily member 10a)
- TNFRSF10B (TNF receptor superfamily member 10b)
- TNFRSF10C (TNF receptor superfamily member 10c)
- TNFRSF10D (TNF receptor superfamily member 10d)
- TP53 (tumor protein p53)
- TP53BP1 (tumor protein p53 binding protein 1)
- TP53INP1 (tumor protein p53 inducible nuclear protein 1)
- TP53TG5 (TP53 target 5)
- TP63 (tumor protein p63)
- TP73 (tumor protein p73)
- TRIAP1 (TP53 regulated inhibitor of apoptosis 1)
- TYRP1 (tyrosinase related protein 1)
- VCAN (versican)
- VEGFA (vascular endothelial growth factor A)
